# platelet-type bleeding disorder 9

Organism: Rattus norvegicus
Source: Rat Genome Database disease ontology annotations
Evidence codes: ISO sequence orthology

A blood platelet disease characterized by autosomal dominant inheritance of mild thrombocytopenia, mild alpha-granue deficiency, defective platelet adhesion that has material basis in mutation in the ITGA2 gene on chromosome 5q11.2.

Genes annotated directly (1):
- Itga2 (integrin subunit alpha 2): ISO from ClinVar PMID:19500323

Identifier: DOID:0111045
Synonyms: BDPLT9; COLLAGEN PLATELET RECEPTOR DEFICIENCY; Glycoprotein IA Deficiency; GP IA deficiency
Parent terms: is a autosomal dominant disease; is a thrombocytopenia; is a blood platelet disease; is a Inherited Blood Coagulation Disease; is a Hemorrhage
